# cytosolic tRNA wobble base thiouridylase complex

Organism: Candida albicans SC5314
Source: Gene Ontology annotations
Aspect: cellular component
Evidence codes: IBA biological aspect of ancestor; IEA electronic annotation

A complex of two proteins involved in the thiolation of uridine 34 (U34) of tRNAs decoding two-family box triplets.

Genes annotated directly (2):
- CAALFM_C401500WA (uncharacterized protein): part of, IEA; IBA
- NCS2 (Ncs2p): part of, IEA

Identifier: GO:0002144
Parent terms: is a intracellular protein-containing complex; is a sulfurtransferase complex
